microRNA: cfa-miR-376b
Species: Canis lupus familiaris
Database: miRDB v6.0
Method: targets predicted by MirTarget, scored from 50 to 100; a score above 80 is most likely real

Predicted targets, score 80 to 90 (41):
- ACTRT3 (actin related protein T3)
- AKAP17B (A-kinase anchoring protein 17B)
- ARID5B (AT-rich interaction domain 5B)
- ARRDC4 (arrestin domain containing 4)
- C32H4orf54 (chromosome 32 C4orf54 homolog)
- C6H1orf52 (chromosome 6 C1orf52 homolog)
- CABIN1 (calcineurin binding protein 1)
- CRISPLD2 (cysteine rich secretory protein LCCL domain containing 2)
- DCAF17 (DDB1 and CUL4 associated factor 17)
- DDAH1 (dimethylarginine dimethylaminohydrolase 1)
- DUS4L (dihydrouridine synthase 4 like)
- EFNA4 (ephrin A4)
- EVA1C (eva-1 homolog C)
- FAM13C (family with sequence similarity 13 member C)
- FARP2 (FERM, ARH/RhoGEF and pleckstrin domain protein 2)
- GADD45B (growth arrest and DNA damage inducible beta)
- GRIK2 (glutamate ionotropic receptor kainate type subunit 2)
- ITGB6 (integrin subunit beta 6)
- KHDRBS3 (KH RNA binding domain containing, signal transduction associated 3)
- KLF15 (KLF transcription factor 15)
- LAP3 (leucine aminopeptidase 3)
- LPL (lipoprotein lipase)
- OTUD3 (OTU deubiquitinase 3)
- POLR3F (RNA polymerase III subunit F)
- PPP1R10 (protein phosphatase 1 regulatory subunit 10)
- PRKCE (protein kinase C epsilon)
- PRSS35 (serine protease 35)
- RAPGEFL1 (Rap guanine nucleotide exchange factor like 1)
- RIMOC1 (RAB7A interacting MON1-CCZ1 complex subunit 1)
- SCAI (suppressor of cancer cell invasion)
- SHPRH (SNF2 histone linker PHD RING helicase)
- SLC22A10 (solute carrier family 22 member 10)
- SLC7A14 (solute carrier family 7 member 14)
- SLITRK6 (SLIT and NTRK like family member 6)
- SUGT1 (SGT1 assembly cochaperone of MIS12 kinetochore complex)
- THAP2 (THAP domain containing 2)
- THAP5 (THAP domain containing 5)
- TMTC3 (transmembrane O-mannosyltransferase targeting cadherins 3)
- VPS29 (VPS29 retromer complex component)
- ZMAT2 (zinc finger matrin-type 2)
- ZNF527 (zinc finger protein 527)

Predicted targets, score 90 to 100 (24):
GPR180, IFI30, SERINC5, PDIA6, ETAA1, GRAMD2B, PLEKHA5, LOC102152102, ZNF790, PGAM5, TDO2, EIF4B, PON2, DLAT, GPC6, HDX, MAN1C1, WWTR1, KPNA4, PLEKHA1, RBMS1, TMTC4, NR2C2, ATP6V1A

Transcript models since retired from RefSeq, score 80 or more (90):
XM_014110433, XM_005637963, XM_538484, XM_003431802, XM_005627095, XM_548891, XM_005638834, XM_014106532, XM_014118693, XM_005627992, XM_014115449, XM_014106534, XM_005617876, XM_005617294, XM_539059, XM_005617877, XM_014120981, XM_014108410, XM_014114051, XM_014111672, XM_005629491, XM_014108203, XM_014116110, XM_537065, XM_014107706,
XM_014111668, XM_005640238, XM_005637961, XM_005634742, XM_005638835, XM_005631702, XM_014117068, XM_014109311, XM_005640239, XM_005638833, XM_014106504, XM_014109796, XM_005640234, XM_014107129, XM_005635983, XM_014107708, XM_014112248, XM_005632058, XM_014112453, XM_014106499, XM_014110784, XM_014118694, XM_546506, XM_005623286, XM_014111669,
XM_014108411, XM_014109312, XM_005631464, XM_014108409, XM_014121378, XM_014121602, XM_014106530, XM_014112817, XM_014109309, XM_014118210, XM_014111670, XM_543330, XM_014109795, XM_014116355, XM_014111671, XM_014108412, XM_005634333, XM_005631776, XM_005634332, XM_005628673, XM_014108413, XM_014117688, XM_005618382, XM_014114518, XM_014106503,
XM_014117473, XM_014108408, XM_014111596, XM_005629490, XM_539497, XM_014113221, XM_014110980, XM_014110781, XM_005637761, XM_014107707, XM_014120231, XM_005615489, XM_014109310, XM_005634334, XM_005637087
